protein homodimerization activity
Xenopus tropicalis, Gene Ontology annotations

Binding to an identical protein to form a homodimer.

Identifier: GO:0042803
Parent terms: is a identical protein binding; is a protein dimerization activity
Aspect: molecular function
Evidence codes: IBA biological aspect of ancestor; IEA electronic annotation; ISS sequence or structural similarity

Genes annotated directly (4):
- hpd-like.2 (4-hydroxyphenylpyruvate dioxygenase like gene 2): enables, ISS; IEA
- vps25 (vacuolar protein sorting 25 homolog): enables, IBA
- pde2a (phosphodiesterase 2A): enables, IBA
- nadk2 (NAD kinase 2, mitochondrial): enables, ISS; IEA

Genes annotated directly: enables, IEA (26):
acod1 acod1la acod1lb cenpf dgkd dst ern1 ern2 gpd1 gpd1l grpel1 grpel2 hip1 hip1r hpd hspb8 jam3 LOC101732858 mid1 pdcd6 rag1 rbpms2 ret tarbp2 terf1
terf2

Genes annotated directly: enables, ISS (25):
rabl3 naa60 ficd pld6 tesc hey1 sephs1 cisd2 tpi1 chuk atp5if1 actn1 stk10 gdf3 rab11fip4 fmr1 ldb1 prps2 coq9 qtrt2 vapb mgat4a crppa uba5 nr6a1
